Kinase: PRKD1 (protein kinase D1)
Species: Homo sapiens
Database: PTMsigDB
Category: kinase substrate sites from in vitro kinase-to-phosphosite screens

Substrates and sites (55):
- ABCC1 (ATP binding cassette subfamily C member 1 (ABCC1 blood group)): S800
- ACLY (ATP citrate lyase): S478
- AHNAK (AHNAK nucleoprotein): S210
- ALDOA (aldolase, fructose-bisphosphate A): T49
- ANKRD11 (ankyrin repeat domain 11): S812
- BORCS7 (BLOC-1 related complex subunit 7): S45
- BRAF (B-Raf proto-oncogene, serine/threonine kinase): S446
- CAMSAP2 (calmodulin regulated spectrin associated protein family member 2): S437
- CCDC6 (coiled-coil domain containing 6): S323
- CKB (creatine kinase B): S163
- COPS7B (COP9 signalosome subunit 7B): S118
- EEF1D (eukaryotic translation elongation factor 1 delta): S86
- EIF2A (eukaryotic translation initiation factor 2A): S503
- EIF5 (eukaryotic translation initiation factor 5): S10
- FAM120A (family with sequence similarity 120 member A): T413
- GCN1 (GCN1 activator of EIF2AK4): S2657
- H1-4 (H1.4 linker histone, cluster member): S55
- HSPB1 (heat shock protein family B (small) member 1): S83
- JPT1 (Jupiter microtubule associated homolog 1): S42
- KIF5B (kinesin family member 5B): S950
- KPNA2 (karyopherin subunit alpha 2): S55
- MACF1 (microtubule actin crosslinking factor 1): S3271; S2362
- MKI67 (marker of proliferation Ki-67): S1689
- NCAPD2 (non-SMC condensin I complex subunit D2): S1333
- NCOA7 (nuclear receptor coactivator 7): S326
- OSTF1 (osteoclast stimulating factor 1): S202
- PFAS (phosphoribosylformylglycinamidine synthase): T216
- PHGDH (phosphoglycerate dehydrogenase): S14
- PLA2G4A (phospholipase A2 group IVA): S731
- PLIN3 (perilipin 3): S136; S163
- PPP2R5A (protein phosphatase 2 regulatory subunit B'alpha): S472
- PRKD1 (protein kinase D1): S205; S208; S247; S249; S235; S237; S239
- PRKD3 (protein kinase D3): S731
- PRKRA (protein activator of interferon induced protein kinase EIF2AK2): S18
- RACK1 (receptor for activated C kinase 1): S114
- RAN (RAN, member RAS oncogene family): S150
- RBM7 (RNA binding motif protein 7): S136
- RDX (radixin): S533
- RELA (RELA proto-oncogene, NF-kB subunit): S131
- RPL13 (ribosomal protein L13): S97
- RPS14 (ribosomal protein S14): S69
- RPS2 (ribosomal protein S2): T285
- RTN3 (reticulon 3): S204
- SIK2 (salt inducible kinase 2): S674
- SUPT16H (SPT16 homolog, facilitates chromatin remodeling subunit): S650
- TAF7 (TATA-box binding protein associated factor 7): S171
- TBC1D25 (TBC1 domain family member 25): S506
- TFAP2A (transcription factor AP-2 alpha): S187
- TJAP1 (tight junction associated protein 1): S470
- UCHL3 (ubiquitin C-terminal hydrolase L3): S128
- VAPB (VAMP associated protein B and C): S158
- VHL (von Hippel-Lindau tumor suppressor): S15
- WASHC2A (WASH complex subunit 2A): S1032; S1033
- WASHC2C (WASH complex subunit 2C): S975; S976
- ZC3HC1 (zinc finger C3HC-type containing 1): S354; T352
